# piceatannol

Organism: Homo sapiens
Source: DSigDB
Evidence: PubChem bioassay activity

Targets (31):
- ARSA (arylsulfatase A): Potency 23.9341 uM
- ATAD5 (ATPase family AAA domain containing 5): Potency 3.6611 uM; Potency 5.1714 uM
- CASP3 (caspase 3)
- CBX1 (chromobox 1): Potency 15.8489 uM; Potency 44.6684 uM
- CHRM1 (cholinergic receptor muscarinic 1)
- DRD1 (dopamine receptor D1): Potency 0.5804 uM
- EHMT2 (euchromatic histone lysine methyltransferase 2): Potency 0.3162 uM; Potency 0.6702 uM; Potency 1.4125 uM; Potency 2.8184 uM
- FEN1 (flap structure-specific endonuclease 1): Potency 0.8437 uM
- GEM (GTP binding protein overexpressed in skeletal muscle)
- GFER (growth factor, augmenter of liver regeneration): AC50_uM 0.689 uM
- GLS (glutaminase): Potency 1.9953 uM
- GSK3A (glycogen synthase kinase 3 alpha): AC50_uM 38.78 uM
- HSP90AA1 (heat shock protein 90 alpha family class A member 1)
- MAPT (microtubule associated protein tau): Potency 1.7783 uM; Potency 5.0119 uM; Potency 6.3096 uM; Potency 7.0795 uM
- MITF (melanocyte inducing transcription factor)
- MPHOSPH8 (M-phase phosphoprotein 8): Potency 39.8107 uM
- NAE1 (NEDD8 activating enzyme E1 subunit 1)
- PIM1 (Pim-1 proto-oncogene, serine/threonine kinase)
- POLB (DNA polymerase beta): Potency 7.9433 uM
- POLH (DNA polymerase eta): Potency 17.7828 uM
- POLI (DNA polymerase iota): Potency 15.8489 uM
- POLK (DNA polymerase kappa): Potency 2.8184 uM; Potency 31.6228 uM; Potency 79.4328 uM
- RGS4 (regulator of G protein signaling 4): Potency 21.1923 uM
- SENP6 (SUMO specific peptidase 6)
- SENP7 (SUMO specific peptidase 7)
- SENP8 (SUMO peptidase family member, NEDD8 specific)
- SMN2 (survival of motor neuron 2, centromeric): Potency 31.6228 uM
- STK33 (serine/threonine kinase 33): EC50_uM 12.79 uM
- TDP1 (tyrosyl-DNA phosphodiesterase 1): Potency 0.6513 uM; Potency 9.2 uM; Potency 10.3225 uM
- THRB (thyroid hormone receptor beta): Potency 50.1187 uM
- UBE2M (ubiquitin conjugating enzyme E2 M)
